Phenotype: frontal connective
Species: Drosophila melanogaster
Database: FlyBase phenotype annotations (phenotypic class, or the anatomical structure affected)
Description: Connective that connects the larval frontal ganglion with the larval brain. It receives lateral projections from the frontal ganglion (Schoofs et al., 2010). It joins the pharyngeal nerve and innervates the tritocerebrum (Hartenstein et al., 2018; Kendroud et al., 2018).
Identifier: FBbt:00007379
Parent terms: is a connective; part of stomatogastric nervous system

Genes whose perturbation gives this phenotype (2):
- Dr (Drop): Dr<Δ68> (embryonic stage 15) PMID:16929521
- lab (labial): lab<14> PMID:16326080
